Life stage: 99 min post first-cleavage Ce
Species: Caenorhabditis elegans
Database: WormBase development annotations
Description: The time period encompassing the 99th minute post first cleavage at 20 Centigrade with respect to Sulston's lineage tree.
Identifier: WBls:0000210
Parent terms: is a occurrent; is a C. elegans life stage occurring during blastula embryo; part of blastula embryo Ce

Genes expressed at this stage: WBPaper00040986 (4):
egl-27, end-3, med-2, ref-1
